Relations of Homo sapiens CDC42BPB in curated interaction databases, through Pathway Commons

CDC42BPB interacts with APBA3 (BioGRID) [PMID 33961781]; ARL14 (BioGRID) [PMID 35844135]; BCAR1 (IntAct) [PMID 28007913]; BEX1 (BioGRID) [PMID 33961781]; BRIX1 (IntAct/BioGRID) [PMID 17353931]; C11orf52 (BioGRID) [PMID 34079125]; CAPNS1 (BioGRID) [PMID 35831314]; CDC42 (IntAct/BioGRID) [PMID 20936779, 31478661, 31871319, 35271311]; CDC42BPA (IntAct/BioGRID) [PMID 23414517, 35271311]; CDKN3 (BioGRID) [PMID 24704824]; CEP135 (IntAct) [PMID 35709258]; CFTR (IntAct) [PMID 31324722]; CSNK2B (BioGRID) [PMID 33961781]; CUL3 (BioGRID) [PMID 35563538]; DCD (IntAct/BioGRID) [PMID 17353931]; DDX21 (IntAct) [PMID 17353931]; DISC1 (IntAct) [PMID 31413325]; DNAJC5 (BioGRID) [PMID 33957083]; DPP4 (BioGRID) [PMID 34709727]; ESR1 (IntAct/BioGRID) [PMID 31527615]; ESR2 (BioGRID) [PMID 29509190]; FAM167A (IntAct/BioGRID) [PMID 28514442, 33961781, 35271311]; FAM89A (BioGRID) [PMID 35271311]; FBXW7 (BioGRID) [PMID 33658012]; FGD5 (BioGRID) [PMID 33762435].
CDC42BPB interacts with FLOT1 (BioGRID) [PMID 34079125]; GJA1 (BioGRID) [PMID 34079125]; GRPR (IntAct/BioGRID) [PMID 28514442, 33961781]; H2BC5 (BioGRID) [PMID 35271311]; H2BC9 (IntAct/BioGRID) [PMID 30021884]; HDAC6 (BioGRID) [PMID 33961781, 35676659]; HDLBP (BioGRID) [PMID 36244648]; HNF4A (BIND) [PMID 14988562]; HNRNPL (BioGRID) [PMID 28611215]; INKA2 (IntAct/BioGRID) [PMID 26186194, 28514442, 33961781]; KCTD17 (BioGRID) [PMID 33961781]; KIF20A (BioGRID) [PMID 31586073]; KRAS (BioGRID) [PMID 30639242, 34079125]; KRT78 (IntAct) [PMID 17353931]; LCK (BioGRID) [PMID 34079125]; LGR4 (BioGRID) [PMID 24639526]; LRRC31 (BioGRID) [PMID 33005030]; LURAP1 (IntAct/BioGRID) [PMID 18854160, 33961781]; LURAP1L (IntAct/BioGRID) [PMID 26186194, 28514442, 33961781]; LYN (BioGRID) [PMID 34079125]; MAP2K5 (IntAct/BioGRID) [PMID 20936779]; MECOM (BioGRID) [PMID 23858473]; MTMR7 (BioGRID) [PMID 27432908]; MYO18A (IntAct/BioGRID) [PMID 18854160, 26496610]; NRAS (BioGRID) [PMID 30639242].
CDC42BPB interacts with NTRK1 (BioGRID) [PMID 25921289]; OCLN (BioGRID) [PMID 34079125]; ORC2 (BioGRID) [PMID 26344197]; PLEKHA4 (BioGRID) [PMID 31091453]; PPM1A (BioGRID) [PMID 18586681]; PPP2CA (BioGRID) [PMID 14744259]; PPP5C (IntAct/BioGRID) [PMID 28330616]; PRKCZ (IntAct/BioGRID) [PMID 28514442, 33961781]; PTGES3 (BioGRID) [PMID 33961781]; PTPRG (IntAct/BioGRID) [PMID 27880917]; PYGM (IntAct/BioGRID) [PMID 23414517]; RAB35 (BioGRID) [PMID 34079125]; RAC1 (BioGRID) [PMID 31871319]; RAC2 (BioGRID) [PMID 31871319]; RAC3 (BioGRID) [PMID 31871319]; RAF1 (BioGRID) [PMID 36244648]; RHOA (BioGRID) [PMID 31871319]; RHOB (BioGRID) [PMID 31871319, 34079125]; RHOD (BioGRID) [PMID 31871319]; RHOF (BioGRID) [PMID 31871319]; RHOG (BioGRID) [PMID 31871319]; RHOH (BioGRID) [PMID 31871319]; RHOJ (BioGRID) [PMID 31871319]; RHOQ (BioGRID) [PMID 31871319]; RHOU (BioGRID) [PMID 31871319].
CDC42BPB interacts with RHOV (BioGRID) [PMID 31871319]; RIPK1 (IntAct/BioGRID) [PMID 20936779]; RND2 (BioGRID) [PMID 31871319]; RND3 (BioGRID) [PMID 31871319]; RPL3 (IntAct/BioGRID) [PMID 17353931]; RPL35 (IntAct) [PMID 17353931]; RPS6KA2 (BioGRID) [PMID 31678930]; RXRB (IntAct/BioGRID) [PMID 26496610]; RYBP (IntAct) [PMID 34316702]; SETD1A (BioGRID) [PMID 31076518]; SIKE1 (BioGRID) [PMID 33961781]; SLC31A1 (BioGRID) [PMID 33961781]; SNCA (BioGRID) [PMID 36634849]; SP1 (BioGRID) [PMID 22266860]; STAU1 (BioGRID) [PMID 36232890]; TAX1BP1 (BioGRID) [PMID 33545068]; TIPARP (BioGRID) [PMID 35439318]; TJP1 (IntAct) [PMID 21240187]; TOP3B (BioGRID) [PMID 35748872]; TRIM35 (BioGRID) [PMID 33961781]; TRIM67 (BioGRID) [PMID 36215168]; TTC9C (BioGRID) [PMID 33961781]; UBXN2B (IntAct/BioGRID) [PMID 26186194, 26389662, 28514442, 33961781]; VIRMA (BioGRID) [PMID 29507755]; WDR4 (IntAct) [PMID 35914814].
CDC42BPB interacts with ZRANB1 (BioGRID) [PMID 35944360].